# UGUUUUC

Organism: Mus musculus
Source: miEAA, miRBase Seed family mature

microRNAs (1):
mmu-miR-7234-5p
